Organism: Mus musculus
Source: Rat Genome Database disease ontology annotations
Evidence codes: IAGP association of genotype and phenotype; ISO sequence orthology

Genes annotated directly (121):
- Aars1 (alanyl-tRNA synthetase 1): ISO from ClinVar PMID:25741868
- Aff3 (AF4/FMR2 family, member 3): ISO from ClinVar PMID:25741868
- Alg12 (ALG12 alpha-1,6-mannosyltransferase): ISO from ClinVar PMID:15639192
- Ankrd11 (ankyrin repeat domain 11): ISO from ClinVar PMID:25741868
- Arid1b (AT-rich interaction domain 1B): ISO from ClinVar PMID:25674384
- Ash1l (ASH1 like histone lysine methyltransferase): ISO from ClinVar PMID:25741868
- Atp2b1 (ATPase, Ca++ transporting, plasma membrane 1): ISO from ClinVar PMID:25741868
- Atrx (ATRX, chromatin remodeler): ISO from ClinVar PMID:10632111
- Bicd2 (BICD cargo adaptor 2): ISO from ClinVar PMID:23664119
- Bltp1 (bridge-like lipid transfer protein family member 1): ISO from ClinVar PMID:25741868
- Brat1 (BRCA1-associated ATM activator 1): ISO from ClinVar PMID:22279524
- Cacna1e (calcium channel, voltage-dependent, R type, alpha 1E subunit): ISO from ClinVar PMID:17660294
- Caprin1 (cell cycle associated protein 1): ISO from ClinVar PMID:25741868
- Carm1 (coactivator-associated arginine methyltransferase 1): ISO from ClinVar PMID:25741868
- Cdc42 (cell division cycle 42): ISO from ClinVar PMID:25741868
- Cdk13 (cyclin dependent kinase 13): ISO from ClinVar PMID:25741868
- Cftr (CF transmembrane conductance regulator): ISO from ClinVar PMID:11280952
- Champ1 (chromosome alignment maintaining phosphoprotein 1): ISO from ClinVar PMID:25741868
- Chd3 (chromodomain helicase DNA binding protein 3): ISO from ClinVar PMID:25741868
- Chd7 (chromodomain helicase DNA binding protein 7): ISO from ClinVar PMID:17684005
- Chst14 (carbohydrate sulfotransferase 14): ISO from CTD PMID:20004762
- Cited2 (Cbp/p300-interacting transactivator, with Glu/Asp-rich carboxy-terminal domain, 2): ISO from ClinVar PMID:25741868
- Col1a2 (collagen, type I, alpha 2): ISO from ClinVar PMID:16705691
- Col2a1 (collagen, type II, alpha 1): ISO from ClinVar PMID:25741868
- Col3a1 (collagen, type III, alpha 1): ISO from ClinVar PMID:25741868
- Col4a2 (collagen, type IV, alpha 2): ISO from ClinVar PMID:22209247
- Col5a1 (collagen, type V, alpha 1): ISO from ClinVar PMID:25741868
- Col6a1 (collagen, type VI, alpha 1): ISO from ClinVar PMID:25741868
- Csnk2b (casein kinase 2, beta polypeptide): ISO from ClinVar PMID:25741868
- Ctnnb1 (catenin beta 1): ISO from ClinVar PMID:25741868
- Cul4b (cullin 4B): ISO from ClinVar PMID:25741868
- Cyp1a1 (cytochrome P450, family 1, subfamily a, polypeptide 1): ISO PMID:21254355
- Ddc (dopa decarboxylase): ISO from ClinVar PMID:25001633
- Ehmt1 (euchromatic histone methyltransferase 1): ISO from ClinVar PMID:19264732
- Ep300 (E1A binding protein p300): ISO from ClinVar PMID:25741868
- Ercc4 (excision repair cross-complementing rodent repair deficiency, complementation group 4): ISO from ClinVar PMID:17183314
- Exosc9 (exosome component 9): ISO from ClinVar PMID:25741868
- Flnb (filamin, beta): ISO from ClinVar PMID:16752402; ISO PMID:27395407
- Gabrb2 (gamma-aminobutyric acid type A receptor subunit beta 2): ISO from ClinVar PMID:25741868
- Gabrg2 (gamma-aminobutyric acid type A receptor, subunit gamma 2): ISO from ClinVar PMID:11326275
- Ghsr (growth hormone secretagogue receptor): ISO from ClinVar PMID:14715843
- Gjb4 (gap junction protein, beta 4): ISO from ClinVar PMID:25741868
- Gli3 (GLI-Kruppel family member GLI3): ISO PMID:19925654
- Gnb2 (guanine nucleotide binding protein (G protein), beta 2): ISO from ClinVar PMID:25741868
- Hcfc1 (host cell factor C1): ISO from ClinVar PMID:25741868
- Hdac2 (histone deacetylase 2): ISO from ClinVar PMID:11302704
- Hecw2 (HECT, C2 and WW domain containing E3 ubiquitin protein ligase 2): ISO from ClinVar PMID:25741868
- Hoxd12 (homeobox D12): ISO PMID:16331564
- Hoxd13 (homeobox D13): ISO PMID:16331564
- Ifih1 (interferon induced with helicase C domain 1): ISO from ClinVar PMID:25620204
- Inpp5e (inositol polyphosphate-5-phosphatase E): ISO from ClinVar PMID:15786477
- Kat6b (K(lysine) acetyltransferase 6B): ISO from ClinVar PMID:22265014
- Kif11 (kinesin family member 11): ISO from ClinVar PMID:25741868
- Kif1a (kinesin family member 1A): ISO from ClinVar PMID:25741868
- Klhl40 (kelch-like 40): ISO from ClinVar PMID:23746549
- Kmt2a (lysine (K)-specific methyltransferase 2A): ISO from ClinVar PMID:22795537
- Kmt2d (lysine (K)-specific methyltransferase 2D): ISO from ClinVar PMID:18414213
- Kynu (kynureninase): ISO from ClinVar PMID:25741868
- Lama2 (laminin, alpha 2): ISO from ClinVar PMID:18700894
- Lama5 (laminin, alpha 5): ISO from ClinVar PMID:25741868
- Lins1 (lines homolog 1): ISO from ClinVar PMID:25741868
- Lmx1b (LIM homeobox transcription factor 1 beta): ISO from CTD PMID:19147669
- Lonp1 (lon peptidase 1, mitochondrial): ISO from ClinVar PMID:25741868
- Magel2 (MAGE family member L2): ISO from ClinVar PMID:25473036
- Med13l (mediator complex subunit 13-like): ISO from ClinVar PMID:25741868
- Morc2a (microrchidia 2A): ISO from ClinVar PMID:25741868
- mt-Nd5 (NADH dehydrogenase 5, mitochondrial): ISO from ClinVar PMID:18977334
- mt-Tl1 (tRNA leucine 1, mitochondrial): ISO from ClinVar PMID:10799437
- Mthfr (methylenetetrahydrofolate reductase): ISO from CTD PMID:16936070
- Myh13 (myosin, heavy polypeptide 13, skeletal muscle): ISO from ClinVar PMID:25741868
- Naa15 (N(alpha)-acetyltransferase 15, NatA auxiliary subunit): ISO from ClinVar PMID:25741868
- Nalcn (sodium leak channel, non-selective): ISO from ClinVar PMID:25683120
- Neb (nebulin): ISO from ClinVar PMID:25741868
- Nek9 (NIMA (never in mitosis gene a)-related expressed kinase 9): ISO from ClinVar PMID:25741868
- Nexmif (neurite extension and migration factor): ISO from ClinVar PMID:25741868
- Notch2 (notch 2): ISO from ClinVar PMID:19445024
- Nsd2 (nuclear receptor binding SET domain protein 2): ISO from ClinVar PMID:23823660
- Ogt (O-linked N-acetylglucosamine (GlcNAc) transferase (UDP-N-acetylglucosamine:polypeptide-N-acetylglucosaminyl transferase)): ISO from ClinVar PMID:25741868
- Pclo (piccolo (presynaptic cytomatrix protein)): ISO from ClinVar PMID:25741868
- Pex2 (peroxisomal biogenesis factor 2): ISO from ClinVar PMID:10528859
- Phip (pleckstrin homology domain interacting protein): ISO from ClinVar PMID:25741868
- Piezo2 (piezo-type mechanosensitive ion channel component 2): ISO from ClinVar PMID:24726473
- Pitx1 (paired-like homeodomain transcription factor 1): IAGP from MouseDO; ISO from CTD; ISO from OMIM; 1 more
- Pkd1 (polycystin 1, transient receptor potential channel interacting): ISO from ClinVar PMID:25741868
- Plod2 (procollagen lysine, 2-oxoglutarate 5-dioxygenase 2): ISO from ClinVar PMID:22689593
- Ppp3ca (protein phosphatase 3, catalytic subunit, alpha isoform): ISO from ClinVar PMID:25741868
- Prmt9 (protein arginine methyltransferase 9): ISO from ClinVar PMID:25741868
- Pura (purine rich element binding protein A): ISO from ClinVar PMID:28492532
- Rab23 (RAB23, member RAS oncogene family): ISO from ClinVar PMID:25741868
- Recql4 (RecQ protein-like 4): ISO from ClinVar PMID:12734318
- Rnf13 (ring finger protein 13): ISO from ClinVar PMID:25741868
- Satb2 (special AT-rich sequence binding protein 2): ISO from ClinVar PMID:25741868
- Scaf4 (SR-related CTD-associated factor 4): ISO from ClinVar PMID:25741868
- Scn2a (sodium channel, voltage-gated, type II, alpha): ISO from ClinVar PMID:25741868
- Setbp1 (SET binding protein 1): ISO from ClinVar PMID:25741868
- Sh3tc2 (SH3 domain and tetratricopeptide repeats 2): ISO from ClinVar PMID:14574644
- Ski (ski proto-oncogene): ISO from ClinVar PMID:19114989
- Slc6a1 (solute carrier family 6 (neurotransmitter transporter, GABA), member 1): ISO from ClinVar PMID:25741868
- Snap25 (synaptosomal-associated protein 25): ISO from ClinVar PMID:25741868
- Spg11 (SPG11, spatacsin vesicle trafficking associated): ISO from ClinVar PMID:19105190
- Syne1 (spectrin repeat containing, nuclear envelope 1): ISO from ClinVar PMID:25741868
- Taf1 (TATA-box binding protein associated factor 1): ISO from ClinVar PMID:25741868
- Tbcd (tubulin-specific chaperone d): ISO from ClinVar PMID:25741868
- Tgfbr2 (transforming growth factor, beta receptor II): ISO from ClinVar PMID:25741868
- Tnfrsf13b (tumor necrosis factor receptor superfamily, member 13b): ISO from ClinVar PMID:16007086
- Tnni2 (troponin I, skeletal, fast 2): ISO from ClinVar PMID:25741868
- Tpm2 (tropomyosin 2, beta): ISO from ClinVar PMID:22832343
- Tpm3 (tropomyosin 3, gamma): ISO from ClinVar PMID:25741868
- Trpm3 (transient receptor potential cation channel, subfamily M, member 3): ISO from ClinVar PMID:25741868
- Trps1 (transcriptional repressor GATA binding 1): ISO from ClinVar PMID:11112658
- Trpv4 (transient receptor potential cation channel, subfamily V, member 4): ISO from ClinVar PMID:20037587
- Ttn (titin): ISO from ClinVar PMID:25741868
- Unc13c (unc-13 homolog C): ISO from ClinVar PMID:25741868
- Unc80 (unc-80, NALCN activator): ISO from ClinVar PMID:25741868
- Vps13b (vacuolar protein sorting 13B): ISO from ClinVar PMID:25741868
- Wapl (WAPL cohesin release factor): ISO from ClinVar PMID:25741868
- Wwox (WW domain-containing oxidoreductase): ISO from ClinVar PMID:16199547
- Zc4h2 (zinc finger, C4H2 domain containing): ISO from ClinVar PMID:25741868
- Zfp148 (zinc finger protein 148): ISO from ClinVar PMID:25741868
- Zfp292 (zinc finger protein 292): ISO from ClinVar PMID:25741868
- Zfx (zinc finger protein X-linked): ISO from ClinVar PMID:25741868

Genes annotated directly: IAGP from MouseDO (5):
Grip1, Fras1, Tcirg1, Ret, Fkbp8

Genes annotated directly: ISO from ClinVar (12):
Atp1a3 Chmp1a Dhx9 Dync1h1 Exoc3l2 Fbn2 Irf6 Kcnk9 Kif21a Kmt2b Scn4a Stag1

Further genes annotated to more specific terms (4):
Eif4a3, Wnt7a, Dse, Rbm10

Disease: clubfoot
A bone development disease where one or both are inclined inwards, axially rotated outwards, and pointing downwards with concomitant soft tissue abnormalities.
Identifier: DOID:11836
Synonyms: CCF; clubfeet; Congenital Clubfeet; Congenital Clubfoot; congenital clubfoot with or without deficiency of long bones and/or mirror-image polydactyly; congenital equinovarus
Parent terms: is a bone development disease; is a Talipes
Child terms with annotated genes: Ehlers-Danlos syndrome musculocontractural type 2 (1); distal arthrogryposis type 3 (1); TARP syndrome (1); Richieri Costa-Pereira Syndrome (1); Santos Syndrome (1)
